Organism: Rattus norvegicus
Source: Gene Ontology annotations
Aspect: biological process
Evidence codes: IEP expression pattern

Genes annotated directly (1):
- Fer (FER tyrosine kinase): involved in, IEP PMID:12700184

GO term: adherens junction disassembly
The disaggregation of an adherens junction into its constituent components. An adherens junction is a cell-cell junction composed of the epithelial cadherin-catenin complex at which the cytoplasmic face of the plasma membrane is attached to actin filaments.
Identifier: GO:0120179
Parent terms: is a adherens junction organization; is a cell-cell junction disassembly
